GO term: TAP complex binding
Species: Sus scrofa
Database: Gene Ontology annotations
Description: Binding to a TAP complex.
Identifier: GO:0062061
Parent terms: is a protein-containing complex binding
Aspect: molecular function
Evidence codes: IBA biological aspect of ancestor

Genes annotated directly (1):
- CD27 (CD27 molecule): enables, IBA
